Disease: cone-rod dystrophy 2
Species: Danio rerio
Database: Alliance of Genome Resources disease annotations
Description: A cone-rod dystrophy that has material basis in heterozygous mutation in the CRX gene on chromosome 19q13.
Identifier: DOID:0111005
Synonyms: CORD2; CRD2; RCRD2; retinal cone-rod dystrophy 2
Parent terms: is a cone-rod dystrophy; is a retinitis pigmentosa
Evidence codes: IEA electronic annotation

Associated genes (2):
- crx (cone-rod homeobox): implicated via orthology, IEA based on CRX (Hsa), Crx (Mmu)
- otx5 (orthodenticle homolog 5): implicated via orthology, IEA based on CRX (Hsa), Crx (Mmu)
